Organism: Homo sapiens
Source: DSigDB
Evidence: ChEMBL activity

Targets (1):
- ALDH1A1 (aldehyde dehydrogenase 1 family member A1): Potency 25118.9 nM

Compound: BENZOPHENONE
